Organism: Saccharomyces cerevisiae
Source: YeastEnrichr library GO Biological Process 2018
Set type: genes annotated to a Gene Ontology biological process

Genes (11):
PKC1, PAB1, RPS28B, EDC3, NAB2, PKH1, IGO2, IGO1, MPT5, RPS28A, PKH2

Gene set: regulation of nuclear-transcribed mRNA catabolic process, deadenylation-dependent decay (GO:1900151)
